Organism: Homo sapiens
Source: ChEA3 tissue library, brain
Content: genes co-expressed with the factor in samples of this tissue

Co-expressed genes (300):
FOXG1, EMX2, TBR1, EMX1, PHIP, EOMES, BCL11A, TCF4, DMRTA2, CREB5, NR2E1, FZD8, NFIA, SOX9, FEZF2, SYNE2, HEY1, MPPED2, NEUROG2, MIR9-1HG, TFAP2C, RP11-673C5.1, NFIB, UGT2A1, KMT2E,
BNIP3L, DMRT3, PTBP2, SFRP1, MYO3A, KAT6B, AP006294.2, H3-3B, TMCC1P1, ARX, ALPK1, FCRL5, TOB1, MIS18BP1, PUM2, NKTR, NEUROD6, BCL11B, OGA, SUMF2, CKB, CEPT1, CELF2, WTAP, SLC5A1,
PTGR3, LRRC37A2, SLCO5A1, CLK1, CDON, ZNF292, PGAP1, COLEC11, FAM133CP, RP11-749H20.3, ZFPM2, CFAP69, ADH4, POGZ, SPTLC3, PHLPP1, SOX11, SMAD9, THUMPD1, CCDC169, EZR, GLI3, CHD9, ASTN2, DPY19L2,
ARRDC3, RUMY3, RP11-462B18.1, CTD-2554C21.2, TECRL, EIF4EP1, CASP14, KCNE4, ZNF471, KMT2C, MPPED1, HDAC9, PNISR, HNRNPH1, SLC10A1, CCND2, TPH2, MCOLN3, ALG10B, ZDHHC13, RNMT, KLHL28, STX8P1, KDM2B, ZNF532,
ADAMTS9, REXO1L1P, INHBB, INSL6, ANKRD36C, SDAD1P4, PRDM16, OCLN, RNF182, EIF4E, CRBN, LRRC3B, ACRBP, RAB11FIP2, RAD21, RP11-646I6.3, HSP90AA1, TSBP1, RP1-76C18.1, ZC3H11D, MGAT4EP, SLC34A2, SLFN12L, CENPC, CYSLTR2,
RP11-409K15.1, XAF1, NBPF8, SYTL2, RASEF, PHTF2, GOLGA6L9, EPM2AIP1, ARID2, MYORG, ETNK1, MED21, CPN2, KLF8, BSND, AGO3, PCMTD1, UBE2Q2P2, POTEC, NLGN1, SHISA9, FOXO3, MARCHF6, NXNL2, ADRA2A,
AGO1, ANKRD20A11P, SCRG1, ESF1, DDX3Y, AKAP13, STMN1, RIMKLB, OTX1, IRF2BP2, HTN1, RP11-455G16.1, SREK1, TRA2A, SYNCRIP, DELEC1, TOP2B, GALR1, CEP44, RP11-19G24.2, UHRF2, RP11-108A14.2, ACOT11, THOC2, RDH16,
SLC22A25, SRSF10, ZNF22, GLB1L3, GSTM2, CASP2, RBBP4, ACSM2B, SH3BP2, MASP1, BICD1, ZNF540, EFCAB3, OLA1P3, KCNV1, TOGARAM1, PINLYP, CYP46A1, H1-0, NBPF10, IVNS1ABP, FOS, LDHC, STAT5A, ZNF154,
RP11-572P18.1, SCHIP1, RP11-726G1.1, DPYSL2, GAREM2, CNN3, CKS2, MT-CYB, DAB1, FAM171B, RB1CC1, TIGD1, NBPF26, MMS22L, LYL1, NIPBL, IYD, TBL1XR1, RP11-113D6.10, FBXO15, ADGRD1, AP002962.1, ANXA13, ARID4B, GNPDA2,
PPP2R5E, SHISAL2A, NBPF19, ARID1A, SPATA1, LIPG, CFP, PDK1, LDHAL6CP, CCDC150, LRP4, TLK1, ARID4A, SLC39A10, DUOX2, C4BPB, RBPJ, PRELP, UBE2Q2P1, LRP8, INSR, B3GAT2, PDCD4, LUC7L3, MCTP2,
TSC22D2, ZNF835, SFXN5, EFNB2, RBM44, HMGB3P3, RBBP6, EPHA5, PHLDA1, POU2AF1, RP11-568K15.1, TRIM59, REST, FOXN4, HTR3B, TRAPPC3L, FYB2, RP11-386I23.1, MTND1P32, GGT6, ZNF638, FASTKD1, GSDMB, RPL7, AMD1P4,
CA5B, CCDC14, CABP4, LRRC37BP1, PARP15, SERPINA10, GTF2IP5, MID1, KCNQ3, CCDC200, EPHA7, ANKRD36, SAXO6, CNGB1, TMC2, ANKRD28, FAM231D, CALB2, PNPLA5, RP11-268I9.1, TBC1D24, AC109486.1, MAP1B, MPDZ, STON2

Transcription factor: LHX2 (LIM homeobox 2)
